melanocyte differentiation (GO:0030318)
Danio rerio, FishEnrichr library GO Biological Process 2018

Set type: genes annotated to a Gene Ontology biological process

Genes (34):
- csf1ra (colony stimulating factor 1 receptor, a)
- ece2b (endothelin converting enzyme 2b)
- edn3b (endothelin 3b)
- erbb3b (erb-b2 receptor tyrosine kinase 3b)
- foxd3 (forkhead box D3)
- gfpt1 (glutamine--fructose-6-phosphate transaminase 1)
- gja5b (gap junction protein, alpha 5b)
- hdac1 (histone deacetylase 1)
- igsf11 (immunoglobulin superfamily member 11)
- kcnj13 (potassium inwardly rectifying channel subfamily J member 13)
- kita (KIT proto-oncogene, receptor tyrosine kinase a)
- kitlga (kit ligand a)
- leo1 (LEO1 component of Paf1/RNA polymerase II complex)
- lrmda (leucine rich melanocyte differentiation associated)
- ltk (leukocyte receptor tyrosine kinase)
- mib1 (MIB E3 ubiquitin protein ligase 1)
- mib2 (MIB E3 ubiquitin protein ligase 2)
- mitfa (melanocyte inducing transcription factor a)
- mitfb (melanocyte inducing transcription factor b)
- oca2 (oculocutaneous albinism II)
- psen1 (presenilin 1)
- psen2 (presenilin 2)
- rnf41 (ring finger protein 41)
- sf3b1 (splicing factor 3b, subunit 1)
- slc24a5 (solute carrier family 24 member 5)
- slc45a2 (solute carrier family 45 member 2)
- sox10 (SRY-box transcription factor 10)
- sox9b (SRY-box transcription factor 9b)
- tfap2a (transcription factor AP-2 alpha)
- tfap2e (transcription factor AP-2 epsilon)
- trpm7 (transient receptor potential cation channel, subfamily M, member 7)
- tyrp1a (tyrosinase-related protein 1a)
- tyrp1b (tyrosinase-related protein 1b)
- vps11 (VPS11 core subunit of CORVET and HOPS complexes)
